Set: metabolic syndrome x
Species: Homo sapiens
Database: Harmonizome dataset DISEASES Text-mining Gene-Disease Association Evidence Scores
Description: OMIM mapping confirmed by DO. [SN]. (Human Disease Ontology, DOID_14221)
Set type: disease
Association: gene-disease associations from automated text-mining of biomedical literature
Measurement: association by text-mining

Genes (29):
INS, SLC27A4, LEP, PPARD, HSD11B1, IGFBP4, DBI, IL6, CRP, INSR, DNAH8, ACSL1, PPARG, PPARA, SERPINE1, GCG, SHBG, HMGB1, GCK, APOB, TNF, RETN, CRH, SCD, NR3C1,
UCP2, SLC2A2, APOC3, MGAM
